frizzled binding
Xenopus tropicalis, Gene Ontology annotations

Binding to a frizzled (fz) receptor.

Identifier: GO:0005109
Synonyms: fz binding
Parent terms: is a G protein-coupled receptor binding
Aspect: molecular function
Evidence codes: IBA biological aspect of ancestor; IEA electronic annotation

Genes annotated directly (1):
- ndp (norrin cystine knot growth factor NDP): enables, IEA; IBA

Genes annotated directly: enables, IBA (28):
bambi dvl2 LOC493495 rnf43 rspo3 wnt1 wnt10a wnt10b wnt11 wnt11b wnt16 wnt2 wnt2b wnt3 wnt3a wnt3al wnt4 wnt5a wnt5b wnt6 wnt7a wnt7b wnt7c wnt8a wnt8b
wnt9a wnt9b znrf3
